Organism: Sus scrofa
Source: Gene Ontology annotations
Aspect: biological process
Evidence codes: IEA electronic annotation

Genes annotated directly (1):
- VPS4B (vacuolar protein sorting 4 homolog B): involved in, IEA

Further genes annotated to more specific terms (24):
- A0A287BRC5
- MICAL3 (microtubule associated monooxygenase, calponin and LIM domain containing 3)
- KIF18A (kinesin family member 18A)
- STMN4 (stathmin 4)
- KIF18B (kinesin family member 18B)
- KIF2C (kinesin family member 2C)
- NCKAP5L (NCK associated protein 5 like)
- CCSAP (centriole, cilia and spindle associated protein)
- STMND1 (stathmin domain containing 1)
- GSN (gelsolin)
- STMN2 (stathmin 2)
- KIF19 (kinesin family member 19)
- KIF24 (kinesin family member 24)
- TWF2 (twinfilin actin binding protein 2)
- CFL2 (cofilin 2)
- MICAL1 (microtubule associated monooxygenase, calponin and LIM domain containing 1)
- CFL1 (cofilin 1)
- VIL1 (villin 1)
- DSTN (destrin, actin depolymerizing factor)
- STMN3 (stathmin 3)
- STMN1 (stathmin 1)
- KIF2B (kinesin family member 2B)
- NCKAP5 (NCK associated protein 5)
- MICAL2 (microtubule associated monooxygenase, calponin and LIM domain containing 2)

GO term: protein depolymerization
The process in which protein polymers, compounds composed of a large number of component monomers, are broken down. Depolymerization occurs by the successive removal of monomers from an existing poly- or oligomeric protein.
Identifier: GO:0051261
Synonyms: protein polymer breakdown; protein polymer catabolic process; protein polymer catabolism; protein polymer degradation
Parent terms: is a protein-containing complex disassembly
Child terms with annotated genes: microtubule depolymerization (14); actin filament depolymerization (10)
